Gene set: Arrhythmogenic right ventricular dysplasia
Species: Homo sapiens
Database: Enrichr library Rare Diseases AutoRIF Gene Lists
Set type: genes associated with a disease
Resource: https://amp.pharm.mssm.edu/geneshot/

Genes (181):
KY, MEF2C, MAPRE1, CEBPA, SOX2, PKP2, LGALS3, GSK3B, TNF, NODAL, HCN4, CAD, POR, EBP, FASN, NKX2-5, TCF7L2, SCN5A, TMEM43, ADRB2, DMD, MST1, GPD1L, KLF4, CTTN,
ALG10, ATR, KCNH2, INA, CACNA1C, GRN, POLL, GJA1, MOK, EYA4, DSG3, KCNE1, CAST, CRP, CASP3, MYBPC3, F3, RYR1, EPX, RYR2, NMS, BIN1, REN, TTN, TGFB3,
DSG2, PERP, SCD, CSPG4, SHBG, PLN, KCNQ1, TGFB1, ACR, MSC, CHUK, CA2, CDH2, IVD, VHL, MAL, CTNNA1, ANKRD1, TAFAZZIN, KCNE2, RIOX2, MYH7, APCS, LATS1, SP1,
COIL, KIT, CCS, DAB2IP, PKP4, TES, MYH6, UBC, DAG1, KCNE5, FRMD4A, MARCO, AKT1, LMNA, PAH, TCF4, TGFB2, GLS, MTHFR, JUP, BCR, MYOG, ARC, NAV1, CTNNA3,
ISM2, MALL, RICTOR, TFAP2A, CTNNB1, TP63, CCN2, PNN, HP, MYOT, MAP2K4, RBM20, DTL, NAV2, CTBP2, DSG1, APC, SCN10A, CHIA, CELF2, IRF2BPL, CASQ2, GAN, KLF15, MYL3,
TJP1, WNT5B, TF, STRN, ANK2, PTS, TCF25, TLE5, BAX, TG, KARS1, TNNT2, IL33R, MUC4, PRKAG2, KDM5A, DSC2, ACTC1, MTM1, CAV1, DSP, PSEN1, UCHL1, SRI, BAD,
IDS, DPP6, PSD, POMT2, LDB3, SYT10, EMB, LARS1, FBN1, TRPM4, FOXD4, RYR3, SRC, NMU, HACD1, CDK1, CD34, ISL1, DSG4, COX15, DTNA, FABP4, LEF1, MAK, ACE,
GAL, RHO, SRF, PKP1, TPM3, MYL2
